# cytoplasmic microtubule organization (GO:0031122)

Organism: Drosophila melanogaster
Source: FlyEnrichr library GO Biological Process GeneRIF Predicted zscore
Set type: genes predicted for the term from their co-expression with genes already linked to it

Genes (42):
- Cep135 (Centrosomal protein 135kDa)
- Tollo (tollo)
- InR (Insulin-like receptor)
- kto (kohtalo)
- Ube3a (Ubiquitin protein ligase E3A)
- unc-5 (unc-5)
- Strip (Striatin interacting protein)
- garz (gartenzwerg)
- Src42A (Src oncogene at 42A)
- ena (enabled)
- Wnt5 (Wnt oncogene analog 5)
- kug (kugelei)
- sd (scalloped)
- cmet (CENP-meta)
- tio (tiptop)
- poe (purity of essence)
- Hipk (Homeodomain interacting protein kinase)
- Patronin (patronin)
- aop (anterior open)
- Map205 (Microtubule-associated protein 205)
- Hem (HEM-protein)
- Vang (Van Gogh)
- mthl5 (methuselah-like 5)
- mtsh (mitoshell)
- Traf4 (TNF-receptor-associated factor 4)
- robo2 (roundabout 2)
- Snoo (Sno oncogene)
- Ten-m (Tenascin major)
- fra (frazzled)
- Magi (magi)
- Notum (notum)
- chinmo (Chronologically inappropriate morphogenesis)
- spen (split ends)
- Dark (Death-associated APAF1-related killer)
- alpha-Spec (alpha Spectrin)
- Dg (Dystroglycan)
- CadN (Cadherin-N)
- ana1 (anastral spindle 1)
- tara (taranis)
- kuz (kuzbanian)
- robo1 (roundabout 1)
- Dscam1 (Down syndrome cell adhesion molecule 1)
